GO term: DUBm complex
Species: Mus musculus
Database: Gene Ontology annotations
Description: A protein complex that forms part of SAGA-type complexes SAGA and SLIK, and mediates deubiquitination of histone H2B. In S. cerevisiae, the DUBm consists of the proteins Ubp8p, Sgf11p, Sus1p, and Sgf73p.
Identifier: GO:0071819
Synonyms: deubiquitinating module; deubiquitination module
Parent terms: is a nuclear protein-containing complex
Aspect: cellular component
Evidence codes: IBA biological aspect of ancestor; IEA electronic annotation; ISO sequence orthology; ISS sequence or structural similarity

Genes annotated directly (2):
- Atxn7l3 (ataxin 7-like 3): part of, IBA; IEA; ISO
- Eny2 (ENY2 transcription and export complex 2 subunit): part of, ISS; IBA; IEA; ISO
